tRNA wobble base 5-methoxycarbonylmethyl-2-thiouridinylation
Macaca mulatta, Gene Ontology annotations

The process whereby a wobble base uridine residue in a tRNA is modified to 5-methoxycarbonylmethyl-2-thiouridine.

Identifier: GO:0002926
Synonyms: mcm5 modification; mcm5s2U34 biosynthesis; tRNA wobble base 5-methoxycarbonylmethyl-2-thiouridine biosynthesis
Parent terms: is a tRNA wobble uridine modification
Aspect: biological process
Evidence codes: IBA biological aspect of ancestor

Genes annotated directly (2):
- ELP3 (elongator acetyltransferase complex subunit 3): involved in, IBA
- ELP1 (elongator acetyltransferase complex subunit 1): involved in, IBA
